Organism: Homo sapiens
Source: ChEA3 tissue library, colon
Content: genes co-expressed with the factor in samples of this tissue

Co-expressed genes (300):
PRR15 TJP3 AOC1 CNNM4 FXYD3 CDKN2B INAVA TTC22 CAPN5 PLEKHA7 HHLA2 TDP2 APPL2 SLC44A4 AHCYL2 MOGAT2 CLCN2 NR1I2 RBM47 MTMR11 TMEM45B PAQR8 SGK2 MISP HNF4A
CA12 PRR5L GPA33 CGN CHP2 KLC4 AKAP19 RETSAT COXFA4L3 HSD11B2 CDC50B MGLL PADI2 VAV3 PTPRH ZBTB7B PPP1R14D PLEKHG6 ABHD17C VIPR1 RAPGEFL1 MAOA CMBL VILL SRI
PACSIN2 UGP2 MYO1D PDCD4 MOB3B B3GNT3 SCNN1A PKIB EPS8L3 SUCLG2 CASP7 LRRC19 BTNL8 MAPK13 TMIGD1 CLIC5 CES3 GPD1L SLC17A4 EPHX2 TMEM37 GALNT12 FMO5 CCDC68 LDHD
SLC22A5 PTK6 ENTPD5 DQX1 TMEM164 CLRN3 USH1C MYO15B SACK1E ANO10 TPRN PLEKHA6 SMPD3 PLCD1 ILDR1 CLDN23 SLC22A23 PIGZ SEMA4G INPP5J LGALS4 TMEM54 MACIR ETHE1 MTM1
ERBB3 PLA2G4F TTC38 TMPRSS2 HECTD3 GNA11 GUCY2C CKMT1B IL17RE MYO1A MEP1A BICDL2 CKMT1A SERINC2 TFCP2L1 PIP5K1B NR3C2 TST HNF1B SCP2 STAP2 LYPD8 PAPSS2 NHSL3 BDH1
LRRC31 FZD5 ZG16 TMEM253 ABO BCAS1 C1orf21 ACVR1B CLDN7 CAMK2N1 GUCA2A CWH43 VSIG2 STYK1 TMCC3 ST14 CES2 SOWAHA TSPAN3 DHDDS KIF16B COBL MVP PARM1 SOWAHB
MYH14 ARHGAP44 MMP28 KLF5 ANKS4B TMEM236 PLCD3 C1orf226 MYO7B MARVELD3 MAPK3 WWP2 TINAG CDHR5 EPHA10 PLS1 BRPF3 DAB2IP GUCD1 CA4 CA1 LGR4 GRAMD4 CANT1 BEST4
CTNND1 PGCKA1 SLC4A4 SLC9A1 SLC36A1 IHH CDX1 AKR7A3 SLC46A3 ARHGEF5 KIF13B SIPA1L3 ABHD3 IGSF9 HADH MMP15 PPFIBP2 TPMT NGEF CDH17 CACFD1 PCDH1 CPT1A LIPH CYP4F12
B4GALNT3 ACSS2 GOLM1 ST6GALNAC1 GBA2 RIPK3 ADTRP BCL2L15 SATB2 SLC67A1 MGAT4B TMEM184A PGM1 LIMA1 TRIM14 TMEM9B DOK4 PGAP3 TRPM4 PDCD6IP VWA5A PLAC8 A1CF ACO2 KRT20
CORO2A RAVER2 GRTP1 LRRC66 LRRC1 PPP1R1B KCNK5 HDHD3 LGALS9C CLDN3 CA2 NAT2 VIL1 MPST SLC35D1 TRPM6 SLC39A5 USP2 ELF3 PKP2 DSC2 AKR1B10 RFLNA LPCAT3 CHP1
PAFAH2 SHROOM1 RHOU ESRP2 SH3BGRL2 PITPNM3 ALAD OSBPL7 HEPH NIPAL2 DECR1 PHLPP2 HIGD1A OTULINL GRAMD2B CDH1 SLC35D2 BARX2 SULT1A1 ADCY6 CA7 SLC20A2 NAPEPLD DHRS11 FAR2
ACADS WSCD1 ABCC3 PHYKPL MINK1 HSD17B11 AMN MBOAT1 NAT1 CC2D1A AIFM3 ZZEF1 SEMA6A FUT3 CMAS SLC6A9 FUCA1 TCEA3 GPT TMC4 LLGL2 NIPAL1 PLGRKT DNM2 MAST2

Transcription factor: VDR (vitamin D receptor)
